Structure: floor plate rhombomere 7
Species: Danio rerio
Database: Alliance of Genome Resources curated wild-type expression
Description: Floor plate that is part of the rhombomere 7.
Identifier: ZFA:0000904
Synonyms: floor plate r7; floorplate r7
Parent terms: is a anatomical entity; is a multi-tissue structure; part of rhombomere 7; part of floor plate rhombomere region
Aspect: zebrafish anatomy

Genes expressed here (4):
- fgf8a (fibroblast growth factor 8a): (Segmentation:14-19 somites, RNA in situ)
- rap1b (RAP1B, member of RAS oncogene family): (Hatching:Long-pec, RNA in situ); (Pharyngula:High-pec, RNA in situ)
- rfx2 (regulatory factor X, 2 (influences HLA class II expression)): (Segmentation:14-19 somites, RNA in situ)
- sb:cb101 (sb:cb101): (Segmentation:14-19 somites, RNA in situ)
